Organism: Homo sapiens
Source: Enrichr library ENCODE TF ChIP-seq 2015
Set type: target genes near binding peaks of a transcription factor in ChIP experiments
Resource: http://genome.ucsc.edu/ENCODE/downloads.html

Genes (1153):
AAGAB, AAR2, AASDHPPT, ABCB6, ABCB7, ABCB8, ABCD1, ABHD17A, ABHD18, ABRAXAS2, ABT1, ACADSB, ACAT1, ACER2, ACO1, ACOT7, ACP1, ACSL3, ACTR6, ADARB2, ADH5, ADM, ADPRM, AEN, AFG3L1P,
AGFG1, AGO3, AIP, AKAP10, AKAP9, ALAS1, ALCAM, ALG10B, ALG14, ALKBH3, ALKBH4, ALPK1, AMDHD2, ANKFY1, ANKRD18DP, ANKRD26, ANKZF1, ANXA1, AP1AR, AP1B1, AP1S3, AP2B1, AP5M1, APBA3, API5,
APMAP, APOOL, ARCN1, AREL1, ARFGAP1, ARFRP1, ARHGAP18, ARHGAP24, ARHGEF18, ARL13B, ARL4D, ARL6IP5, ARMC8, ARMCX3, ARMCX5-GPRASP2, ARMCX6, ARPC3, ARSK, ASAH2B, ASB8, ASCC3, ATAD1, ATF7IP2, ATG4B, ATG4C,
ATG7, ATM, ATP2B4, ATP5F1C, ATP5MK, ATP6V0A1, ATP6V1E1, ATP6V1G1, ATP6V1H, ATXN2, AUH, B3GAT3, B4GALT4, B4GALT7, BAG3, BAG4, BAIAP2, BANP, BBS1, BBS2, BBS7, BBX, BCKDK, BCL2L13, BCL2L2,
BCL2L2-PABPN1, BCLAF1, BDH2, BDNF-AS, BEX4, BFAR, BIN3, BLOC1S2, BLZF1, BMP5, BMS1P4, BRD3, BRMS1, BRPF1, BTRC, BUD13, C18ORF21, C1D, C1GALT1C1, C1orf21, C1orf52, C1QL4, C22orf23, C2CD3, C3AR1,
C5orf22, C5orf34, C5orf63, C6orf89, C7orf25, CALCRL, CALM1, CALR3, CAPZA1, CARS1, CBLL1, CBR1, CC2D2B, CCDC117, CCDC127, CCDC138, CCDC144BP, CCDC152, CCDC180, CCDC25, CCDC28A, CCDC34, CCDC66, CCDC71L, CCDC80,
CCDC86, CCDC93, CCT6A3P, CCZ1, CCZ1B, CD46, CD59, CDC123, CDC42, CDCA7L, CDCP2, CDIN1, CDIP1, CDK2, CDK5RAP1, CDK7, CDKAL1, CDKL5, CDO1, CDR2, CECR3, CENPC, CENPK, CENPW, CEP120,
CES2, CFAP20DC, CHCHD1, CHD2, CHD8, CHMP5, CHRNA5, CIAO2B, CIAO3, CIP2A, CIRSR, CISD1, CKAP2L, CLIC4, CNST, CNTNAP1, COA7, COG8, COLGALT2, COMMD1, COMMD2, COMMD9, COPS2, COQ10B, CORO1A,
COX17, COX8A, COXFA4, CPAP, CPLANE1, CPNE3, CPSF2, CPSF4, CRISPLD1, CROT, CRY1, CSNK1G3, CSRNP3, CSTF3, CSTPP1, CTNNB1, CTSD, CTTNBP2, CWC15, CXorf38, CYB5B, CYB5R4, CYBC1, DBNL, DCAF12,
DCAF15, DCAF5, DCDC1, DCP1A, DDHD1, DDX10, DDX19B, DDX27, DDX47, DDX59, DENND10, DENND10P1, DEPDC7, DGCR6, DGCR6L, DHCR7, DHDDS, DHRS1, DHRS7B, DHX37, DHX38, DHX57, DHX58, DKC1, DNAJA2,
DNAJC24, DNTTIP1, DPH5, DPYD, DTWD2, DUSP2, DYM, DYNC2H1, DYNLL1, DYNLT1, E2F6, E2F7, ECHS1, EDC3, EDEM2, EDF1, EEFSEC, EGF, EHHADH, EID2, EIF1B, EIF2AK1, EIF2AK2, EIF2D, EIF5A2,
ELMOD2, ELOA, EMC3, EMILIN1, ENPP3, ENTPD3-AS1, ENTPD4, EP400, EPB41L5, EPG5, EPHB3, ERCC3, ERCC5, ERCC6, ERCC6L, ERICH1, ERLEC1, ERLIN1, ERO1B, ESS2, ETFA, ETV1, EXOC1, EXOC5, EXOSC6,
EXOSC7, EZR, F11R, FAHD2A, FAHD2B, FAM13A, FAM185A, FAM204A, FAM218A, FAM220A, FAM222B, FAM227B, FAM234B, FAM24B, FAM24B-CUZD1, FAM27B, FAM43A, FANCD2, FAR1, FASTKD5, FBXL3, FBXL9P, FBXO16, FDX1, FER1L5,
FKBP15, FKBP4, FKBPL, FLJ30679, FNDC3A, FPGT, FPGT-TNNI3K, FRA10AC1, FRAT2, FRG1, FRS2, FUNDC1, FYRD1, GABRE, GADD45A, GADD45B, GADD45G, GAK, GALT, GATA4, GATAD1, GCC1, GDAP2, GDI2, GEMIN2,
GEMIN6, GEMIN7, GET1, GGA2, GIMAP2, GJA1, GK5, GLE1, GLMP, GLOD4, GLRX3, GNAS-AS1, GNPDA2, GNPTG, GOLGA2P10, GOLGA4, GON4L, GON7, GOSR1, GOT1, GPAM, GPATCH4, GPHRB, GPKOW, GPRASP3,
GPS1, GPSM2, GPX1, GRB2, GRPEL1, GRPEL2, GSPT2, GSTM1, GSTM4, GTF2A2, GTF2B, GTF2H2, GTSE1-DT, GUK1, GUSBP1, GUSBP4, H2BC11, HACE1, HADHB, HARS2, HASPIN, HAUS2, HAUS3, HAUS5, HEATR5A,
HEATR5B, HELB, HES6, HIF1AN, HINT3, HMGA1, HMGN5, HNRNPA1L2, HNRNPH2, HOXB7, HOXD9, HPF1, HPS3, HR, HSCB, HSF2BP, HSPA2, HSPA4L, HTT, IDI1, IDS, IER5L, IFI16, IFI44, IFNAR1,
IFNGR2, IFT56, IGFBP5, IL4I1, ING1, INTS1, INTS12, IQCB1, IRF2, ITFG1, ITGB3BP, JADE1, JAG1, JAKMIP2, KARS1, KAT2B, KATNBL1, KBTBD4, KBTBD6, KCNE4, KCTD9, KDM2A, KDM3A, KHNYN, KIF18A,
KIF3A, KIF4A, KIF9, KLC4, KLF12, KLHDC4, KLHL18, KLHL20, KLHL7, KLHL8, KLHL9, KYAT1, LAMTOR3, LCA5, LDAH, LEO1, LGALS3BP, LGR4, LIG4, LIN52, LIN7C, LINC01530, LMTK2, LOC100128881, LOC100130691,
LOC100131067, LOC100131347, LOC100133991, LOC100287015, LOC100302640, LOC100499484, LOC100505549, LOC100506013, LOC100506844, LOC100506866, LOC100506930, LOC100507053, LOC100507217, LOC100507250, LOC100507266, LOC100507401, LOC147804, LOC219731, LOC253039, LOC257396, LOC284408, LOC285441, LOC286467, LOC339803, LOC388152,
LOC389247, LOC389705, LOC399815, LOC401164, LOC401588, LOC401980, LOC642826, LOC645166, LOC645212, LOC645431, LOC654342, LOC727849, LOC728024, LOC728407, LOC729234, LOC92249, LONP2, LOX, LOXL1, LRBA, LRIG2, LRRC40, LRRC57, LRRC61, LRRFIP2,
LRRIQ3, LRRK2, LRWD1, LSM11, LTN1, LUC7L3, LUZP1, LYPLA1, MAGED2, MAGEH1, MAP2K4, MAPKAP1, MAPKBP1, MARCHF8, MARCKSL1, MATCAP2, MBIP, MBNL2, MCAT, MCIDAS, MDM4, MECR, MED1, MED11, MED12,
MED21, MED27, MED4, MED8, MEF2A, MEG3, MEOX1, MESD, METTL15, METTL16, METTL18, METTL21A, METTL25, METTL2A, METTL2B, METTL4, MFAP1, MFN1, MICU1, MIMS1, MINDY3, MIPOL1, MIR1538, MIR3615, MIR3928,
MIR4470, MIR484, MIS18A, MKNK1, MLF1, MMACHC, MMUT, MNS1, MOCS2, MOSPD1, MPI, MPZL1, MRE11, MREG, MRFAP1L1, MRM3, MRNIP, MRPL33, MRPL35, MRPL39, MRPL52, MRPL55, MRPS14, MRPS18A, MRPS24,
MRPS27, MRPS9, MT1X, MTERF2, MTERF4, MTHFR, MTHFSD, MTMR14, MTMR2, MTMR9, MXRA8, MYEF2, MYEOV, NAA38, NAALAD2, NAMPT, NANP, NANS, NAPB, NARS2, NBPF11, NCBP3, NCOR1, NDC80, NDE1,
NDEL1, NDUFA1, NDUFA12, NDUFAF1, NDUFAF6, NDUFB4, NDUFB8, NDUFS3, NECAP2, NEDD1, NEK2, NHERF1, NIPA2, NLRP1, NME7, NOA1, NOB1, NOC3L, NOC4L, NOL10, NOM1, NOP53, NOPCHAP1, NOSIP, NPC1,
NPHP1, NPHP3-AS1, NR1D1, NR1H2, NSL1, NSMCE2, NSMCE3, NSUN5, NSUN6, NUB1, NUBPL, NUDT11, NUDT22, NUDT9, NUP43, NUP50, OCRL, OFD1, OLA1, ORC1, ORC2, ORC3, ORC5, OTUD3, PABIR3,
PACRGL, PAGR1, PAIP2B, PARG, PARPBP, PCCA, PCED1A, PCMT1, PCSK5, PCSK9, PDCD7, PDHB, PDIA3, PDP2, PDSS2, PDZD11, PECR, PELI1, PELI2, PEX19, PEX26, PFDN1, PGAM1, PGM2, PGRMC1,
PIBF1, PIGC, PIGG, PIGH, PIGK, PIGM, PIGT, PIH1D2, PIP4P2, PKIA, PLEKHA8, PLEKHF2, PLEKHM1P1, PLRG1, PMEL, PMF1, PMF1-BGLAP, PNPT1, POLDIP2, POLK, POLR1D, POLR1H, POLR2C, POLR2E, POLR2F,
POLR2G, PON2, PPA1, PPDPF, PPIF, PPP1CC, PPP1R12B, PPP2CB, PPP2R1B, PPP2R2A, PPP3CC, PRELID3A, PRELID3B, PRIMPOL, PRPF18, PRPF38A, PRPSAP2, PSMA2, PSMA3-AS1, PSMA6, PSMB6, PSMC1, PSMD13, PSMD6, PSMD9,
PTAR1, PTDSS2, PUS7L, PWWP3B, R3HCC1, R3HCC1L, R3HDM4, RAB33B, RAB3D, RAB3GAP2, RAB9A, RAD18, RAD21L1, RAD51C, RAF1, RANBP6, RAP1A, RARS2, RBM22, RDM1, RECQL5, REPS1, RFC3, RFK, RFTN2,
RGPD5, RGS16, RHEB, RHNO1, RIOX1, RND1, RNF182, RNF185, RNF25, RNF32, RNF32-DT, RNF43, RNF7, RP1-177G6.2, RPAP1, RPAP2, RPL23AP7, RPL36AL, RPP30, RPP38-DT, RPRD1B, RPUSD4, RRAGB, RRN3, RSL1D1,
RSRC1, RSRC2, RTRAF, RWDD3, SACM1L, SAFB, SAFB2, SAP30L-AS1, SAR1B, SAT1, SC5D, SCLT1, SCO1, SDHA, SDHAP3, SDHB, SDHC, SEC22B, SEC23A, SEC23IP, SECISBP2L, SELENOK, SEM1, SEMA3C, SEMA6A,
SEPSECS, SEPTIN10, SEPTIN7P2, SERINC3, SERPINE2, SESN2, SETD4, SF3B1, SF3B5, SFI1, SH3BGRL2, SHQ1, SIKE1, SIN3B, SIRAL1, SIRT1, SIRT2, SIRT4, SIX1, SKA1, SKAP2, SKIC3, SKP2, SLBP, SLC12A7,
SLC22A17, SLC25A12, SLC25A16, SLC25A37, SLC25A53, SLC30A3, SLC35A1, SLC35A3, SLC35F6, SLC35G1, SLC37A3, SLC40A1, SLC43A1, SLC49A4, SLC5A6, SLC60A2, SLC67A2, SLC7A8, SLCO1C1, SLITRK6, SLMO2-ATP5E, SLU7, SLX1A, SMARCD1, SMARCD2,
SMG8, SMS, SMU1, SMYD3, SNAPC2, SNRNP27, SNX1, SNX11, SNX13, SNX2, SNX4, SOCS4, SPATA4, SPATA7, SPC25, SPIN4, SPOUT1, SPRYD3, SPTLC1, SRP68, SRPK1, SRSF11, SRSF9, SSBP2, SSR2,
SSR3, ST7L, STAG3L3, STAG3L4, STAT1, STK36, STX18, SUCLA2, SUCLG1, SWAP70, SWI5, SYNE2, SYNJ1, SYNJ2BP, SYNJ2BP-COX16, TAF2, TAF4, TAMALIN, TASP1, TATDN3, TBC1D13, TBC1D15, TBC1D23, TBC1D25, TBCD,
TCAIM, TCEAL9, TCEANC, TCTA, TCTN1, TEFM, TEKT4P2, TENT2, TENT5C, TERF2IP, TESMIN, TEX2, TFCP2, TFIP11, THAP9, THOC2, THYN1, TICAM1, TIFA, TIMM17A, TIMM23, TIMP2, TJAP1, TK1, TLE4,
TMED3, TMED8, TMED9, TMEM106B, TMEM107, TMEM115, TMEM120A, TMEM126A, TMEM135, TMEM169, TMEM18, TMEM214, TMEM41B, TMEM50B, TMEM65, TMF1, TMSB15B, TMT1A, TMX1, TMX3, TNFAIP6, TNFRSF12A, TOB2P1, TOPBP1, TOR1A,
TOR1B, TPK1, TPP1, TPX2, TRAF6, TRAP1, TRAPPC11, TRAPPC13, TRAPPC2L, TRIM11, TRIM16L, TRIM4, TRNAU1AP, TRO, TRPM4, TRPT1, TSPYL5, TSR3, TTC1, TTC27, TTC28-AS1, TTF1, TUBB2A, TUBGCP5, TUT7,
TWF2, TXN, TXNIP, UBA3, UBALD1, UBE2D1, UBE2D4, UBE2H, UBE2Q2P2, UBE2T, UBE4A, UBOX5, UBR1, UBXN2B, UCK1, UHRF2, UQCRB, URGCP, USP14, USP32, USP39, USP4, UTP14A, VAC14, VAMP4,
VASN, VCL, VPS39, VPS53, WASHC2C, WASHC5, WDR33, WDR70, WDR73, WDR76, WFDC3, XG, XPNPEP2, XRCC3, XRCC4, XRCC6, XRRA1, YBX3, YIPF1, YIPF2, YIPF4, YIPF5, YTHDC1, YTHDC2, YWHAE,
ZBED11, ZBTB17, ZBTB8A, ZC3H13, ZC3H15, ZC3H7B, ZC3HAV1L, ZC3HC1, ZCCHC4, ZCCHC9, ZDHHC13, ZDHHC3, ZFP36, ZFP37, ZFP82, ZFYVE16, ZKSCAN4, ZMAT3, ZNF101, ZNF107, ZNF124, ZNF138, ZNF14, ZNF155, ZNF17,
ZNF175, ZNF180, ZNF202, ZNF205, ZNF211, ZNF230, ZNF234, ZNF239, ZNF251, ZNF256, ZNF266, ZNF267, ZNF271P, ZNF273, ZNF277, ZNF282, ZNF286A, ZNF30, ZNF300, ZNF317, ZNF331, ZNF335, ZNF346, ZNF35, ZNF350,
ZNF37BP, ZNF385A, ZNF408, ZNF417, ZNF426, ZNF431, ZNF432, ZNF433, ZNF44, ZNF440, ZNF445, ZNF45, ZNF473, ZNF484, ZNF506, ZNF519, ZNF529, ZNF530, ZNF554, ZNF566, ZNF572, ZNF582, ZNF589, ZNF594, ZNF614,
ZNF620, ZNF621, ZNF625, ZNF625-ZNF20, ZNF628, ZNF674, ZNF684, ZNF709, ZNF724, ZNF740, ZNF761, ZNF765, ZNF780B, ZNF783, ZNF788P, ZNF816, ZNF816-ZNF321P, ZNF836, ZNF837, ZNF878, ZNG1E, ZPR1, ZRSR2, ZSCAN21, ZSCAN23,
ZSCAN32, ZSCAN9, ZW10

Gene list: POLR2AphosphoS5 SK-N-MC hg19
